Organism: Drosophila melanogaster
Source: TransmiR v3, ChIP-seq

Level 1: binding at a predicted promoter (104):
dme-bantam, dme-mir-10, dme-mir-1003, dme-mir-1005, dme-mir-1006, dme-mir-1007, dme-mir-1009, dme-mir-1010, dme-mir-1013, dme-mir-10404, dme-mir-11, dme-mir-12, dme-mir-14, dme-mir-184, dme-mir-190, dme-mir-2281, dme-mir-2282, dme-mir-2283, dme-mir-2489, dme-mir-2493, dme-mir-2497, dme-mir-2498, dme-mir-2500, dme-mir-252, dme-mir-2535b,
dme-mir-275, dme-mir-276a, dme-mir-277, dme-mir-278, dme-mir-279, dme-mir-281-1, dme-mir-281-2, dme-mir-282, dme-mir-283, dme-mir-2a-1, dme-mir-2a-2, dme-mir-2b-1, dme-mir-2b-2, dme-mir-304, dme-mir-305, dme-mir-306, dme-mir-307a, dme-mir-308, dme-mir-310, dme-mir-311, dme-mir-312, dme-mir-313, dme-mir-317, dme-mir-33, dme-mir-34,
dme-mir-375, dme-mir-4913, dme-mir-4914, dme-mir-4943, dme-mir-4944, dme-mir-4946, dme-mir-4951, dme-mir-4952, dme-mir-4953, dme-mir-4955, dme-mir-4956, dme-mir-4957, dme-mir-4958, dme-mir-4962, dme-mir-4964, dme-mir-4967, dme-mir-4968, dme-mir-4972, dme-mir-4973, dme-mir-4975, dme-mir-4978, dme-mir-4980, dme-mir-4984, dme-mir-4985, dme-mir-7,
dme-mir-79, dme-mir-8, dme-mir-92a, dme-mir-92b, dme-mir-9370, dme-mir-9371, dme-mir-9373, dme-mir-9374, dme-mir-9375, dme-mir-9377, dme-mir-9378, dme-mir-9379, dme-mir-9382, dme-mir-9384, dme-mir-9388, dme-mir-965, dme-mir-966, dme-mir-967, dme-mir-986, dme-mir-988, dme-mir-991, dme-mir-992, dme-mir-996, dme-mir-997, dme-mir-998,
dme-mir-9b, dme-mir-9c, dme-mir-iab-4, dme-mir-iab-8

Transcription factor: AGO2 (Argonaute 2)
